Organism: Homo sapiens
Source: Human Phenotype Ontology gene annotations

Genes with this phenotype in their diseases (3):
- PAN2 (poly(A) specific ribonuclease subunit PAN2): developmental delay with variable cardiac and renal congenital anomalies and dysmorphic facies (OMIM:621384, 1/1)
- MNX1 (motor neuron and pancreas homeobox 1): Currarino syndrome (ORPHA:1552, occasional); Currarino triad (OMIM:176450)
- DHRS3 (dehydrogenase/reductase 3): craniosynostosis-scoliosis syndrome (OMIM:621499, 1/1)

Further genes annotated to more specific terms (9):
- CD3G (CD3 gamma subunit of T-cell receptor complex)
- ELF4 (E74 like ETS transcription factor 4)
- ITGAV (integrin subunit alpha V)
- KDM6A (lysine demethylase 6A)
- KMT2D (lysine methyltransferase 2D)
- NCF4 (neutrophil cytosolic factor 4)
- PKP1 (plakophilin 1)
- SYK (spleen associated tyrosine kinase)
- TGFB1 (transforming growth factor beta 1)

Phenotype: Anal fistula
An abnormal connection between the epithelialised surface of the anal canal and the perianal skin.
Identifier: HP:0010447
Synonyms: Fistula in ano
Parent terms: is a Abnormal anus morphology; is a Intestinal fistula
Child terms with annotated genes: Anoperineal fistula (9)
